astral microtubule
Rattus norvegicus, Gene Ontology annotations

Any of the spindle microtubules that radiate in all directions from the spindle poles and are thought to contribute to the forces that separate the poles and position them in relation to the rest of the cell.

Identifier: GO:0000235
Parent terms: is a spindle microtubule; is a cytoplasmic microtubule; part of aster
Child terms with annotated genes: mitotic spindle astral microtubule (8)
Aspect: cellular component
Evidence codes: IBA biological aspect of ancestor; IEA electronic annotation; ISO sequence orthology

Genes annotated directly (4):
- Kif18b (kinesin family member 18B): located in, IEA; ISO
- Fam161a (FAM161 centrosomal protein A): located in, ISO
- Map9 (microtubule-associated protein 9): is active in, IBA | located in, IEA; ISO
- Pafah1b1 (platelet-activating factor acetylhydrolase 1b, regulatory subunit 1): located in, IEA; ISO

Further genes annotated to more specific terms (7):
Numa1, Misp, Mapre3, Ccsap, Mapre1, Kif18a, Dynlt3
